Gene list: tRNA threonylcarbamoyladenosine metabolic process
Species: Homo sapiens
Database: Harmonizome dataset GO Biological Process Annotations 2023
Description: The chemical reactions and pathways involving threonylcarbamoyladenosine, a modified nucleoside found in some tRNA molecules. (Gene Ontology, GO_0070525)
Link: http://amigo.geneontology.org/amigo/term/GO_0070525
Set type: biological process
Association: gene-biological process associations from curated gene annotations
Measurement: association by literature curation

Genes (11):
CTAG1A, CTAG2, GON7, LAGE3, METTL8, OSGEP, OSGEPL1, TP53RK, TPRKB, TRIT1, YRDC
